Lung V2 (HLCA)-ann Level 3-EC Capillary
Homo sapiens, Enrichr library Azimuth 2023

Set type: marker genes of a cell type
Resource: https://azimuth.hubmapconsortium.org/

Genes (9):
CDH5, AQP1, CLDN5, HYAL2, EGFL7, CLEC14A, SPARCL1, PECAM1, TM4SF1
